GO term: bleb assembly
Species: Macaca mulatta
Database: Gene Ontology annotations
Description: The assembly of a bleb, a cell extension caused by localized decoupling of the cytoskeleton from the plasma membrane and characterized by rapid formation, rounded shape, and scarcity of organelles within the protrusion. Plasma membrane blebbing occurs during apoptosis and other cellular processes, including cell locomotion, cell division, and as a result of physical or chemical stresses.
Identifier: GO:0032060
Synonyms: cell blebbing; plasma membrane bleb assembly; plasma membrane blebbing
Parent terms: is a plasma membrane bounded cell projection assembly
Aspect: biological process
Evidence codes: IBA biological aspect of ancestor; IEA electronic annotation

Genes annotated directly (8):
- A0A5F8A6Q5: involved in, IBA
- ANO6 (anoctamin 6): involved in, IEA
- EMP1 (epithelial membrane protein 1): involved in, IBA
- EMP2 (epithelial membrane protein 2): involved in, IBA; IEA
- EMP3 (epithelial membrane protein 3): involved in, IBA; IEA
- MYLK (myosin light chain kinase): involved in, IEA
- P2RX7 (purinergic receptor P2X 7): involved in, IEA
- PMP22 (peripheral myelin protein 22): involved in, IBA; IEA
